Organism: Danio rerio
Source: Alliance of Genome Resources disease annotations
Evidence codes: IEA electronic annotation

Associated genes (1):
- slc7a5 (solute carrier family 7 member 5): marker via orthology, IEA based on SLC7A5 (Hsa)

Disease: large cell neuroendocrine carcinoma
A lung large cell carcinoma that derives from neuroendocrine cells.
Identifier: DOID:0050872
Parent terms: is a large cell carcinoma; is a lung large cell carcinoma
